Organism: Bos taurus
Source: Gene Ontology annotations
Aspect: molecular function
Evidence codes: IEA electronic annotation

Genes annotated directly (2):
- OSGEP (O-sialoglycoprotein endopeptidase): enables, IEA
- OSGEPL1 (O-sialoglycoprotein endopeptidase like 1): enables, IEA

GO term: tRNA N(6)-L-threonylcarbamoyladenine synthase activity
Catalysis of the reaction: L-threonylcarbamoyladenylate + adenine(37) in tRNA = AMP + N(6)-L-threonylcarbamoyladenine(37) in tRNA.
Identifier: GO:0061711
Synonyms: N(6)-L-threonylcarbamoyladenine synthase activity; t6A synthase activity
Parent terms: is a acyltransferase activity, transferring groups other than amino-acyl groups; is a catalytic activity, acting on a tRNA
